microRNA set: Relb
Species: Mus musculus
Database: miEAA, TransmiR Transcription factors precursor

microRNAs (1):
mmu-mir-101c
